Relations of Homo sapiens RCN2 in MSigDB transcription factor motif sets, through Pathway Commons

RCN2 has its expression controlled by GATA1; HNF4A; LEF1; SP1.